# transcriptional attenuation

Organism: Escherichia coli K-12
Source: Gene Ontology annotations
Aspect: biological process
Evidence codes: IDA direct assay; IMP mutant phenotype

A negative regulation of gene expression mechanism by which bacteria and archae can direct RNA polymerase to prematurely terminate transcription in response to a specific metabolic signal.

Genes annotated directly (6):
- srmB (ATP-dependent RNA helicase SrmB): acts upstream of or within, IDA PMID:31188443
- rhoL (rho operon leader peptide): acts upstream of or within, IMP PMID:2423505
- pyrL (pyrBI operon leader peptide): acts upstream of or within, IMP PMID:2991885
- rplD (50S ribosomal subunit protein L4): acts upstream of or within, IDA PMID:2157208
- ilvL (ilvXGMEDA operon leader peptide): acts upstream of or within, IDA PMID:6154938
- thrL (thr operon leader peptide): acts upstream of or within, IMP PMID:6811557

Further genes annotated to more specific terms (3):
- mgtL (leader peptide MgtL)
- speFL (leader peptide SpeFL)
- tnaC (tnaAB operon leader peptide)

Identifier: GO:0031555
Parent terms: is a negative regulation of gene expression; is a positive regulation of termination of DNA-templated transcription
Child terms with annotated genes: transcriptional attenuation by ribosome (4)
